Organism: Mus musculus
Source: miEAA, miRPathDB GO Biological process mature

microRNAs (2):
mmu-miR-3113-5p mmu-miR-687

microRNA set: glycerolipid metabolic process
